# ZFP69 (ZFP69 zinc finger protein)

Organism: Homo sapiens
Source: ChEA3 tissue library, hematopoietic
Content: genes co-expressed with the factor in samples of this tissue

Co-expressed genes (300):
RPS10P21, PPIHP1, RPL23AP51, CTD-2525I3.8, RP11-639F1.1, RP11-414C16.1, PHB1P21, RP11-466F5.3, RP11-427P5.3, RP11-639F1.2, RP11-326A13.3, RP5-1087E8.2, RP4-800G7.3, RP11-277I20.3, FOLH1B, ENKUR, NSRP1P1, AGPAT4, MED15P7, RPL21P136, ZFYVE9P1, GPR171, AC009502.1, AC007389.1, RP4-730K3.3,
SLAIN1, RP11-241J12.3, PRR22, KATNBL1P4, RP11-290H9.2, RPL34P21, CRYZP1, AC069257.6, SHOC1, TNIK, AGGF1P2, XXBAC-B33L19.15, RP1-34B20.4, RP11-95J11.1, RAD1P1, SOS1, UBTFL7, RP11-444J21.2, RP11-131O15.2, MTND4P9, AC002985.3, PLK2, SNX32, PBX1, SMAD3,
RPS20P31, TEC, DPY19L4, HNRNPH1P2, ZNF501, SOCS5P5, CUBNP3, RPS4XP16, ZNF474, RP11-713H12.2, ASS1P4, MYCLP2, DRGX, LRP11, RBL2, TAAR5, SRSF1P1, IGLVIV-64, SLC35B2, CTD-3088G3.4, RP13-488H8.1, KBTBD11, TBCAP2, LIG3, RP11-115N12.1,
DKC1, ADD3, ATPSCKMT, RP11-1012A1.4, RP13-24G8.2, PSMC1P6, CDC7, AC004985.12, CLUHP11, RP11-147L13.7, CCER2, TYW2, OR4C13, CUBN, KB-1410C5.4, CIB3, RBM17, AL358852.1, ANKRD30BP1, FAF1, VKORC1L1, C2CD2, ARL1, CTD-2339M3.1, NEURL1B,
MTND4LP24, ERICH6, EXOC6B, SNRPGP17, HTR1F, RP11-478B11.2, CLUHP5, ZNF613, XKR8, VTN, PIGL, AL358113.1, TPTE, WNT16, UMPS, BIVM, OMA1, ZFYVE9, ELK1, CARMIL3, RPL39P33, OR4C9P, VANGL1, SRRD, CAB39,
MTND4LP14, PRH2, KDM5D, GJC3, RPS15AP16, CREB1, LIPT2, LHX5, ARHGEF7, RP11-458I7.1, AP000275.65, DUSP5P2, MRPS21P3, MTND4P3, HSFY4P, MTND4P8, BNIP3P38, CD84, NLRC5, DDX55P1, PFKFB4, RPL9P29, RP11-430H12.2, RP11-575C1.1, ZNF678,
MCFD2P1, PCCA, TRIM54, PROSER1, CSF1, RP11-104G3.2, KLRC4-KLRK1, RP11-322L17.1, RP11-556O9.4, ARL5B, PCDHGB9P, RP11-438P9.2, DHRS3, GPR75-ASB3, NOC3L, GBGT1, PSMC1, RP11-453N3.1, RP11-307N16.6, CDC27P3, SUGT1P2, PINX1, MND1, OR13D1, UBXN7,
ZFAND2B, TIMM17BP1, TSN, SLC29A2, MTND4P14, PPIAP10, HMGN2P24, TAS2R18P, GTF2I, CDC73, RP1-106C24.1, ULBP1, TMEM168, USP41P, LOC401913, ARL14EP, CTD-2561J22.2, ZFP1, MED12L, ACO2, ADSL, AC009474.2, P2RY13, ASS1P11, HRK,
ALG1L9P, DUTP7, DCAF5, C1QTNF9, CALHM2, SASS6, PEX1, TOP2B, AC013439.4, ZXDA, SRP68P2, DAB1, ST13P10, AC000041.8, SAXO6, PSMA6P4, PTP4A2P2, CD2AP, AHSA2P, ALDH18A1, MARCHF4, UPK3B, PIBF1, SS18L1, NANOGP4,
ZNF146, SLC25A17, RP11-188P8.3, CSTF3, TRPC6, GJB5, DRAM2, EEF1DP3, MTND4P10, ST6GAL1, RAD1P2, RP11-134F2.8, IFT80, POLR2J4, MTURN, AFTPH, SIAH1, SNX19P3, ZNF736P1Y, BCCIP, PSPC1P2, IBTK, PIK3AP1, CH17-219N22.1, RP11-790I12.6,
KIAA1586, PTDSS1, MED17, MAPKAP1, C18ORF21, AQP10, RP11-181D18.4, ALG6, RRN3, PRKCH, EPGN, PRKACB, MSTO2P, CTD-2200P10.1, VHL, SUOX, RP11-481K16.2, KPNA6, HNRNPAB, RP11-206F17.2, ATF7, AP000357.4, NACC2, H4C15, SRSF2,
COP1, CTC-493P15.2, HCN3, CLK2, CNOT7, HFM1, RBMXL1, PIGV, MORF4, RPL21P32, SMYD2, VEZT, MSRB3, ZNF177, CYREN, AKR1B1P4, KCNN2, TAF5L, CANX, RLN2, TAF15, AC006994.3, DPH6, USP50, IFIT3
